Gene list: Work hours/week (exact value) 22605 raw
Species: Homo sapiens
Database: Enrichr library UK Biobank GWAS v1
Set type: genes mapped to variants associated with a trait
Resource: https://www.ukbiobank.ac.uk/tag/gwas/

Genes (24):
AMOT, ANKRD30B, ARL6IP6, BCL11A, CLXN, DNAH3, FRZB, GK2, GLUD2, HTR2C, IL18, IL37, KCTD12, MATN1, RAP1GAP2, SEPHS1, SOX1, THRB, TLL1, TMEM170B, UBASH3B, USP15, ZBTB5, ZPLD1
